Disease: Liddle syndrome
Species: Homo sapiens
Database: Orphanet rare diseases and associated genes
Description: A rare genetic form of low-renin hypertension characterized by hypertension associated with decreased plasma levels of potassium and aldosterone.
Identifier: ORPHA:526
Parent terms: is a Rare genetic cause of hypertension; is a Rare disorder potentially indicated for kidney transplant

Associated genes (3):
- SCNN1A (sodium channel epithelial 1 subunit alpha): disease-causing germline mutation(s) (gain of function), PMID:28710092
- SCNN1B (sodium channel epithelial 1 subunit beta): disease-causing germline mutation(s) (gain of function)
- SCNN1G (sodium channel epithelial 1 subunit gamma): disease-causing germline mutation(s) (gain of function)
